Organism: Homo sapiens
Source: Harmonizome dataset Kinase Library Serine Threonine Kinome Atlas
Set type: kinase
Association: substrate-kinase associations from high-thorughput phosphoproteomics data
Measurement: protein phosphorylation by PSPA

Genes (100):
- ANK1 (ankyrin 1)
- TTN (titin)
- CBARP (CACN subunit beta associated regulatory protein)
- THRAP3 (thyroid hormone receptor associated protein 3)
- EZHIP (EZH inhibitory protein)
- PPP1R1A (protein phosphatase 1 regulatory inhibitor subunit 1A)
- PPP1R1C (protein phosphatase 1 regulatory inhibitor subunit 1C)
- PPP1R1B (protein phosphatase 1 regulatory inhibitor subunit 1B)
- PPP1R18 (protein phosphatase 1 regulatory subunit 18)
- MICALL2 (MICAL like 2)
- RNPS1 (RNA binding protein with serine rich domain 1)
- KMT2B (lysine methyltransferase 2B)
- SIRT6 (sirtuin 6)
- SCAF1 (SR-related CTD associated factor 1)
- FAM110A (family with sequence similarity 110 member A)
- MAP2K1 (mitogen-activated protein kinase kinase 1)
- SCAP (SREBF chaperone)
- CDK13 (cyclin dependent kinase 13)
- SPEN (spen family transcriptional repressor)
- MKI67 (marker of proliferation Ki-67)
- TRA2A (transformer 2 alpha homolog)
- TRA2B (transformer 2 beta homolog)
- KATNA1 (katanin catalytic subunit A1)
- ANKRD34A (ankyrin repeat domain 34A)
- SYNPO2L (synaptopodin 2 like)
- CROCC (ciliary rootlet coiled-coil, rootletin)
- FLJ22184
- CREBZF (CREB/ATF bZIP transcription factor)
- NHSL1 (NHS like 1)
- PHLDB1 (pleckstrin homology like domain family B member 1)
- PBRM1 (polybromo 1)
- LSM11 (LSM11, U7 small nuclear RNA associated)
- ADRB1 (adrenoceptor beta 1)
- HR (HR lysine demethylase and nuclear receptor corepressor)
- GTF2I (general transcription factor IIi)
- PAN3 (poly(A) specific ribonuclease subunit PAN3)
- PLEKHA5 (pleckstrin homology domain containing A5)
- PLEKHA4 (pleckstrin homology domain containing A4)
- CENPA (centromere protein A)
- SACK1H (scaffolding CK1 anchoring protein H)
- YTHDC1 (YTH N6-methyladenosine RNA binding protein C1)
- RBM15 (RNA binding motif protein 15)
- COL4A2 (collagen type IV alpha 2 chain)
- SRSF2 (serine and arginine rich splicing factor 2)
- PHRF1 (PHD and ring finger domains 1)
- TBX21 (T-box transcription factor 21)
- MIER1 (MIER1 transcriptional regulator)
- ARHGAP9 (Rho GTPase activating protein 9)
- ZNF574 (zinc finger protein 574)
- GRAMD1B (GRAM domain containing 1B)
- OIP5 (Opa interacting protein 5)
- CRACD (capping protein inhibiting regulator of actin dynamics)
- PCM1 (pericentriolar material 1)
- SCARF2 (scavenger receptor class F member 2)
- CHERP (calcium homeostasis endoplasmic reticulum protein)
- WDR4 (WDR4 tRNA N7-guanosine methyltransferase non-catalytic subunit)
- CYS1 (cystin 1)
- BAIAP2L2 (BAR/IMD domain containing adaptor protein 2 like 2)
- HNRNPU (heterogeneous nuclear ribonucleoprotein U)
- ENOX1 (ecto-NOX disulfide-thiol exchanger 1)
- ENOX2 (ecto-NOX disulfide-thiol exchanger 2)
- ZFP91 (ZFP91 zinc finger protein, atypical E3 ubiquitin ligase)
- USP36 (ubiquitin specific peptidase 36)
- LRRC1 (leucine rich repeat containing 1)
- MAP1S (microtubule associated protein 1S)
- SHANK1 (SH3 and multiple ankyrin repeat domains 1)
- PPP1R13L (protein phosphatase 1 regulatory subunit 13 like)
- NLGN2 (neuroligin 2)
- TRIM3 (tripartite motif containing 3)
- TRIM2 (tripartite motif containing 2)
- SMARCC2 (SWI/SNF related BAF chromatin remodeling complex subunit C2)
- LHX2 (LIM homeobox 2)
- MTX1 (metaxin 1)
- UBAC1 (UBA domain containing 1)
- PAGR1 (PAXIP1 associated glutamate rich protein 1)
- SRRM1 (serine and arginine repetitive matrix 1)
- INPP5E (inositol polyphosphate-5-phosphatase E)
- RBM8A (RNA binding motif protein 8A)
- HNRNPUL1 (heterogeneous nuclear ribonucleoprotein U like 1)
- SGIP1 (SH3GL interacting endocytic adaptor 1)
- ASCL2 (achaete-scute family bHLH transcription factor 2)
- KIF1C (kinesin family member 1C)
- ZFP36 (ZFP36 zinc finger CCCH-type)
- METTL14 (methyltransferase 14, N6-adenosine-methyltransferase non-catalytic subunit)
- SHKBP1 (SH3KBP1 binding protein 1)
- MAP3K1 (mitogen-activated protein kinase kinase kinase 1)
- ZNF318 (zinc finger protein 318)
- UBR5 (ubiquitin protein ligase E3 component n-recognin 5)
- SOBP (sine oculis binding protein homolog)
- SRRM2 (serine/arginine repetitive matrix 2)
- SCAF11 (SR-related CTD associated factor 11)
- SPTBN1 (spectrin beta, non-erythrocytic 1)
- MORC2 (MORC family CW-type zinc finger 2)
- CASS4 (Cas scaffold protein family member 4)
- HSF1 (heat shock transcription factor 1)
- TMIGD2 (transmembrane and immunoglobulin domain containing 2)
- TNRC18 (trinucleotide repeat containing 18)
- ITPKB (inositol-trisphosphate 3-kinase B)
- ARL6IP6 (ARF like GTPase 6 interacting protein 6)
- DGKZ (diacylglycerol kinase zeta)

Set: HIPK1
homeodomain interacting protein kinase 1. The protein encoded by this gene belongs to the Ser/Thr family of protein kinases and HIPK subfamily. It phosphorylates homeodomain transcription factors and may also function as a co-repressor for homeodomain transcription factors. Alternative splicing results in four transcript variants encoding four distinct isoforms. [provided by RefSeq, Jul 2008] (NCBI Entrez Gene Database, 204851)
